Gene set: SMYD1
Species: Homo sapiens
Database: Harmonizome dataset Pathway Commons Protein-Protein Interactions
Description: SET and MYND domain containing 1.  (NCBI Entrez Gene Database, 150572)
Link: http://www.ncbi.nlm.nih.gov/gene/150572
Set type: interacting protein
Association: protein-protein associations from low-throughput or high-throughput protein-protein interaction data
Measurement: association by data aggregation

Genes (15):
- RBM4B (RNA binding motif protein 4B)
- WDR77 (WD repeat domain 77)
- MYH7B (myosin heavy chain 7B)
- LENG8 (leukocyte receptor cluster member 8)
- FAM204A (family with sequence similarity 204 member A)
- OGDHL (oxoglutarate dehydrogenase L)
- HDAC3 (histone deacetylase 3)
- HDAC2 (histone deacetylase 2)
- ADSS2 (adenylosuccinate synthase 2)
- TTC33 (tetratricopeptide repeat domain 33)
- CFAP263 (cilia and flagella associated protein 263)
- C11orf16 (chromosome 11 open reading frame 16)
- UTP14A (UTP14A small subunit processome component)
- H3-5 (H3.5 histone)
- POU2AF2 (POU class 2 homeobox associating factor 2)
